Organism: Homo sapiens
Source: Probes & Drugs

Targets (9):
- AKT1 (AKT serine/threonine kinase 1): biochemical pActivity 5.3
- DAPK3 (death associated protein kinase 3): biochemical pActivity 6.0
- GSK3A (glycogen synthase kinase 3 alpha): biochemical pActivity 5.2
- MAPK13 (mitogen-activated protein kinase 13): biochemical pActivity 5.2
- MAPK9 (mitogen-activated protein kinase 9): biochemical pActivity 5.6
- NEK2 (NIMA related kinase 2): biochemical pActivity 5.3
- PIM1 (Pim-1 proto-oncogene, serine/threonine kinase): biochemical pActivity 5.3
- PIM3 (Pim-3 proto-oncogene, serine/threonine kinase): biochemical pActivity 6.4
- PLK3 (polo like kinase 3): biochemical pActivity 5.1

Compound: PD218611
